Organism: Homo sapiens
Source: miEAA, NPInter mature

microRNAs (24):
- hsa-miR-1197
- hsa-miR-141-3p
- hsa-miR-144-3p
- hsa-miR-200a-5p
- hsa-miR-218-1-3p
- hsa-miR-22-3p
- hsa-miR-25-3p
- hsa-miR-326
- hsa-miR-330-3p
- hsa-miR-363-5p
- hsa-miR-367-3p
- hsa-miR-369-3p
- hsa-miR-374c-5p
- hsa-miR-410-3p
- hsa-miR-452-3p
- hsa-miR-455-3p
- hsa-miR-488-3p
- hsa-miR-495-3p
- hsa-miR-499a-3p
- hsa-miR-5688
- hsa-miR-655-3p
- hsa-miR-6835-3p
- hsa-miR-92a-1-5p
- hsa-miR-92b-3p

microRNA set: NONHSAG002474
